# Familial congenital fourth cranial nerve palsy

Organism: Homo sapiens
Source: Enrichr library Rare Diseases AutoRIF ARCHS4 Predictions
Set type: genes associated with a disease
Resource: https://amp.pharm.mssm.edu/geneshot/

Genes (200):
KCNQ2, TUBB4A, FAM222A, TTL, JPH4, DDX1, KIF1A, DNM1, ARK2C, MGAT5B, LGI3, ALK, ATP1A3, DLG4, KCNA2, NCDN, EPB41L1, DBH, SLC6A2, TMEM59L, PHF24, CHRNB2, B3GAT1, RIMS3, LMTK3,
TLX2, GNAO1, SLC22A17, SLC6A17, KCNJ9, RAB6B, RAPGEF4, NGEF, DLGAP1, SLC12A5, RP5-1187M17.10, CPLX1, SHD, AK5, NDRG4, ATP2B3, DNAJC6, HPCAL4, SV2A, RPH3A, CADM3, GABBR1, RCOR2, LRATD1, NSG2,
ASPNAT, SCAMP5, CLVS2, PLEKHA6, ADGRL1, ADAM22, SNCB, FBXL16, KIF5A, CA11, CABP1, STMN3, PNMA2, GABRG2, KIF1B, MTURN, FAM131B, MAPK8IP2, ST8SIA3, IDS, PACSIN1, EML5, SRCIN1, PHOX2B, PNMA8B,
ADAM11, VSNL1, KCNJ4, CALM1, SYNGR1, CDK5R2, ENO2, MYCN, C14orf132, GABRA4, SYT11, CPLX2, CAMK2B, NAPB, TMEM179, NCS1, RGS5, MARCHF11, CHRM1, ATP2B2, KCNT1, CAMKV, RET, FAIM2, YWHAH,
TMOD2, MAP1A, STXBP1, ANK2, YWHAG, CFAP251, INPP5F, CASKIN1, PIANP, PPFIA3, CHRNA3, ARHGEF10, CHD5, SYT1, GALNT17, SYP, UNC13A, GABRA1, SV2B, VAMP2, SNAP91, GRIN2A, APLP1, RUNDC3A, GDI1,
TMEM130, SLC17A7, SEZ6L2, NMNAT2, PRRT2, SNAP25, ARNT2, SULT4A1, TPPP, DOCK3, SHC3, PHOX2A, CELF3, MAP2, LYNX1, GFRA2, RBFOX1, GABRD, BRSK2, FAM163B, KCNH3, SYN1, PDZD4, PSD, SYN2,
MAST1, BRSK1, SCN2B, BSN, GRIN1, ATCAY, C11orf87, PREPL, JPH3, CAMK2N1, DCLK1, HPCA, NBAS, NPTXR, SCN8A, NRXN2, PPP2R2C, CLIP3, KCNC1, SPTBN4, GABBR2, PRKAR1B, UNC5A, SEPTIN3, ADCY1,
ADGRB2, SCN2A, CCK, HAND2, MAPK8IP1, NYAP1, KIF26A, CACNG7, STX1B, CAMK2A, DIRAS1, RP3-403A15.5, KCNS1, SLC8A2, NOVA2, DIRAS2, SLC1A2, OLFM1, CADM2, KIF3C, RAB3A, PHYHIP, TMEM151B, CEND1, HAPLN4
